microRNA set: SPATA2
Species: Homo sapiens
Database: miEAA, NPInter mature

microRNAs (31):
hsa-miR-101-3p, hsa-miR-144-3p, hsa-miR-148a-3p, hsa-miR-152-3p, hsa-miR-16-2-3p, hsa-miR-1910-5p, hsa-miR-195-3p, hsa-miR-19a-3p, hsa-miR-19b-1-5p, hsa-miR-216a-3p, hsa-miR-216b-5p, hsa-miR-3120-3p, hsa-miR-3184-5p, hsa-miR-34c-3p, hsa-miR-370-3p, hsa-miR-371a-3p, hsa-miR-373-3p, hsa-miR-423-3p, hsa-miR-4253, hsa-miR-4271, hsa-miR-4302, hsa-miR-494-3p, hsa-miR-513a-3p, hsa-miR-513c-5p, hsa-miR-514b-3p,
hsa-miR-590-3p, hsa-miR-616-3p, hsa-miR-622, hsa-miR-625-3p, hsa-miR-888-3p, hsa-miR-93-3p
